negative regulation of mesenchymal cell proliferation involved in lung development
Macaca mulatta, Gene Ontology annotations

Any process that stops, prevents or reduces the frequency, rate or extent of mesenchymal cell proliferation involved in lung development.

Identifier: GO:2000791
Parent terms: is a negative regulation of developmental process; is a negative regulation of multicellular organismal process; is a negative regulation of mesenchymal cell proliferation
Regulates: negatively regulates mesenchymal cell proliferation involved in lung development
Aspect: biological process
Evidence codes: IEA electronic annotation

Genes annotated directly (1):
- NFIB (nuclear factor I B): involved in, IEA
